Disease: erythrokeratodermia variabilis et progressiva 3
Species: Xenopus laevis
Database: Alliance of Genome Resources disease annotations
Description: An erythrokeratodermia variabilis that is characterized by normal skin at birth but develop hyperpigmentation and scaling at sites of friction in childhood, with progression to near-confluent corrugated hyperkeratosis, palmoplantar keratoderma, and transient figurate erythema and that has material basis in heterozygous mutation in the gene encoding connexin-43 (GJA1) on chromosome 6q22.
Identifier: DOID:0080249
Synonyms: MIM:617525
Parent terms: is a erythrokeratodermia variabilis; is a autosomal dominant disease
Evidence codes: IEA electronic annotation

Associated genes (2):
- gja1.L (gap junction protein alpha 1 L homeolog): implicated via orthology, IEA based on GJA1 (Hsa)
- gja1.S (gap junction protein alpha 1 S homeolog): implicated via orthology, IEA based on GJA1 (Hsa)
